# SETDB2 (SET domain bifurcated histone lysine methyltransferase 2)

Organism: Homo sapiens
Source: ChEA3 tissue library, pancreas
Content: genes co-expressed with the factor in samples of this tissue

Co-expressed genes (300):
CCDC7 CCDC91 AC093642.5 KLHDC1 RP11-632K20.7 MORC3 SCLT1 H2BC4 JAK2 CCDC175 MAN1A2 FBXW7 PCMTD1 LINS1 CRPPA AL356053.1 ARHGAP15 CCL4 PYHIN1 ANKAR QTMAN MLH3 FCER1G SAMSN1 DNM3
GMFG MIER1 CLEC7A RNF168 BTNL10P SBSPON FAM13B DNAI4 CD28 CNST BIN2 ABRAXAS1 CCL5 METTL25 H2BC15 FASLG ANO2 GFI1B APLF MEF2C ACVR2A SAMD3 BBOF1 PRKCB ZNF75A
GPR18 MAX CTSW FLACC1 PLEK MEFV IPCEF1 FYB1 UIMC1 FLI1 SSH2 TLK1 ARL11 BANK1 UBE2Q2 RGS18 MAP3K7CL GIMAP8 NT5C3A PSTPIP2 MBNL1 DAPP1 CRTAM P2RY10 RP11-403I13.4
IRAG2 BTK TFEC H3C10 GAPT CD160 WIPF1 GPR65 GRAP2 TNFSF8 PADI4 SLFN14 NRGN CD244 DOK2 STK4 LAX1 MED12L CTB-159G17.4 CST7 GIMAP2 PHC3 ARHGAP19-SLIT1 PIK3CG OMA1
CAVIN2 BTLA SH3BGRL TRAF3IP3 CEP162 PCGF5 XXBAC-BCX360G3.2 XXBAC-BPG554J19.2 MFAP3L ATAD2B NFE2 ZEB2 RAP1B PPBP MTURN TXK ARHGAP10 ZNF573 GGTA1P CNTLN FRMD3 SH2D1A TAL1 CTD-3092A11.1 CD40LG
RASGRP4 ACRBP SCIMP TBC1D31 PRKCQ AC004076.9 TASL KIF2A PF4 TRGV7 SPX EFCAB13 AP000705.8 HACD4 ADGRE1 H2AC6 CLHC1 TARS3 ZNF366 F13A1 PIP4K2A TIPE2 FCN1 SLC9A9 PTPN4
LCP2 SLAMF6 GZMA NDUFAF4P3 WDR44 P2RY13 CSNK1G3 RCSD1 RGS10 FGL2 AC013264.1 RO60 H2AC8 KLRB1 N4BP2L1 FIP1L1 PILRA TUBB1 CXCR2 TRIM58 CC2D2B MARCHF1 NEK1 C1orf162 TPTE2P5
CELF2 FBXO40 LUC7L2 MEOX2 BMS1P7 TRAT1 STON2 H2BC7 DOCK8 RSU1 DMC1 DNASE1L3 SNX20 ZCCHC2 TDRD3 GAB3 CEACAM21 DNAAF11 RGS6 RAB37 LYL1 GVINP1 CH17-264B6.3 GSAP RAB8A
ANKRD55 H4C13 AKAP19 GNGT2 NLK MORC1 P2RY12 CD226 AC005086.3 NDST3 RIT1 TRAPPC3L CX3CR1 CXCR2P1 NCF1 XK TEC NCKAP1L RP4-777O23.3 TCEANC FAM30C ARHGDIB METTL21EP CLEC12A CLEC1B
RP4-576H24.2 BEND2 PRF1 EPS15 ENKUR GP1BB PTPN22 LZIC THEM5 RP11-206L10.8 RP11-213G2.3 KLF1 TUBA8 GZMB EPB41 ZCCHC7 NCF1B APBB1IP KLHL8 AIF1 SEMA4D IKZF3 GIMAP5 STAP1 MYCT1
CD48 ZCCHC17 GLCE CYTIP H2BC9 SFMBT2 CASP1 EVI2A TRAC ZNF394 UBR2 UBASH3A MYL4 YY1AP1 CMTM2 TMSB4XP1 BCLAF3 RABGAP1L CD247 MTRNR2L2 CD2 GP1BA DOCK2 TRGV8 PIK3C3
PAIP2 LRRK2 BCL2 DENND1B CASP5 ZNF490 GASK1A DDX11L9 CCDC66 RNASE2 ZNF430 ANKRD44 PRKAR2B CYBB DYTN NKG7 TRNT1 NIN CCDC62 GIMAP7 STON1-GTF2A1L NHSL2 IKZF1 SIGLEC9 LY86
